protein tyrosine phosphatase activity
Nakaseomyces glabratus CBS 138, Gene Ontology annotations

Catalysis of the reaction: protein tyrosine phosphate + H2O = protein tyrosine + phosphate.

Identifier: GO:0004725
Parent terms: is a phosphoprotein phosphatase activity
Child terms with annotated genes: non-membrane spanning protein tyrosine phosphatase activity (1); MAP kinase tyrosine phosphatase activity (2)
Aspect: molecular function
Evidence codes: IEA electronic annotation

Genes annotated directly (1):
- CAGL0F05973g: enables, IEA

Further genes annotated to more specific terms (3):
- CAGL0J03256g
- CAGL0D01320g
- CAGL0C05423g
